# cerebroside-sulfatase activity

Organism: Bos taurus
Source: Gene Ontology annotations
Aspect: molecular function
Evidence codes: IEA electronic annotation; ISS sequence or structural similarity

Catalysis of the reaction: a cerebroside 3-sulfate + H2O = a cerebroside + sulfate.

Genes annotated directly (1):
- ARSA (arylsulfatase A): enables, IEA; ISS

Identifier: GO:0004098
Synonyms: cerebroside-sulphatase activity
Parent terms: is a sulfuric ester hydrolase activity
